Mature CD8 T cell - Bone Marrow
Homo sapiens, Enrichr library HuBMAP ASCTplusB augmented 2022

Set type: marker genes of a cell type
Resource: https://hubmapconsortium.github.io/ccf-asct-reporter/

Genes (104):
ATG16L1, ATXN7L3, BCL11B, BMAL1, BRPF3, CAMK4, CBX4, CCL5, CD2, CD247, CD3D, CD3E, CD5, CD6, CD7, CD8A, CD8B, CD96, CHMP4B, CTLA4, DGKQ, DNAJB2, DTHD1, DUSP2, EHBP1L1,
EOMES, FCGR3A, FCRL3, FCRL6, FGFBP2, FHIP1B, FOXO4, GABARAPL1, GIMAP5, GNLY, GZMA, GZMB, GZMH, GZMK, GZMM, HIRA, ICOS, IFNG, IGHV1-18, IGHV3-23, IGHV3-33, IGHV3-7, IGHV4-34, IGKV3-20, IGLV1-51,
IL2RB, IL32, KLRB1, KLRC1, KLRC4-KLRK1, KLRF1, KLRG1, KLRK1, LCK, LMTK2, LSM14B, MAL, MS4A1, NBEAL2, NELL2, NPHP4, PBX2, PFKFB3, PPP1R12C, PRF1, RAB35, RASGRF2, RASGRP1, RP11-1094M14.8, S1PR5,
SBNO2, SH2D1A, SH2D1B, SH3BP1, SIRPG, SLC25A25, SLC45A4, SPOCK2, TBX21, THEMIS, TIGIT, TRAC, TRAF1, TRAPPC10, TRAPPC14, TRAT1, TRBC1, TRDC, TRGC2, TRGV10, TRIM62, ULK1, XCL1, XCL2, ZAP70,
ZC3H12A, ZDHHC18, ZNF710, ZNF831
